Crotalus simus: curated Gene Ontology annotations
Source: UniProt-GOA
Evidence codes: IDA direct assay

venom-mediated suppression of platelet aggregation (biological process, GO:0044477)
- C0HJM4 (Disintegrin simusmin): involved in, IDA PMID:25457103

extracellular region (cellular component, GO:0005576)
- C0HJM4: located in, IDA PMID:25457103
